Compound: CEBRANOPADOL
Species: Homo sapiens
Database: Probes & Drugs

Targets (4):
- OPRD1 (opioid receptor delta 1): cellular pActivity 8.42
- OPRM1 (opioid receptor mu 1): modulator; cellular pActivity 9.04
- OPRL1 (opioid related nociceptin receptor 1): agonist; cellular pActivity 7.89; drug target
- OPRK1 (opioid receptor kappa 1): cellular pActivity 6.78
